# positive regulation of intrinsic apoptotic signaling pathway in response to DNA damage (GO:1902231)

Organism: Mus musculus
Source: miEAA, GO Annotations indirect mature

microRNAs (41):
mmu-let-7b-5p mmu-miR-1192 mmu-miR-1195 mmu-miR-1199-5p mmu-miR-124-3p mmu-miR-17-5p mmu-miR-1896 mmu-miR-190a-5p mmu-miR-1929-5p mmu-miR-1958 mmu-miR-19b-3p mmu-miR-1b-5p mmu-miR-24-3p mmu-miR-26a-5p mmu-miR-297b-3p mmu-miR-3082-5p mmu-miR-3089-5p mmu-miR-30e-5p mmu-miR-324-3p mmu-miR-329-3p mmu-miR-340-5p mmu-miR-362-3p mmu-miR-362-5p mmu-miR-466a-3p mmu-miR-466b-3p
mmu-miR-466c-3p mmu-miR-466d-3p mmu-miR-466e-3p mmu-miR-466f-3p mmu-miR-466i-3p mmu-miR-466m-3p mmu-miR-466n-3p mmu-miR-466o-3p mmu-miR-466p-3p mmu-miR-466q mmu-miR-467g mmu-miR-495-3p mmu-miR-5135 mmu-miR-541-5p mmu-miR-759 mmu-miR-876-5p
